Organism: Homo sapiens
Source: Enrichr library Rummagene signatures
Set type: gene sets mined from supplementary tables of open-access papers
Resource: https://rummagene.com/

Labelled up (137):
ACTN1 ALDH1A3 ALDH3A1 ANKRD50 ANPEP ANXA3 AP1S1 ARHGAP10 ARSJ ASPHD1 BIN1 C1QTNF1 CADM3 CAVIN1 CCL2 CCND1 CCND2 CCNQ CD14 CD151 CDC42EP1 CDC42EP4 CDKN2A CDKN2B CHPF2
CLIC4 COL1A2 COL5A1 CSRP1 DAPK3 DCBLD2 DCTN1 DCUN1D3 DKK3 DST EFEMP1 EIF2AK3 EPGN F2RL1 FADS3 FAM114A1 FBLIM1 FHL1 FIBIN FKBP1B FSTL3 FXYD5 GABARAPL1 GABARAPL3 GDF11
GLIPR1 GMPPA GNAI1 HMOX1 HOMER3 HSPB1 ITGA2 ITGA4 ITGA5 JAG1 JUN KCNE4 KLHL21 LAMB2 LAMC1 LOXL2 MAP1B MAP4K5 MAPK12 MBOAT7 MEGF6 MEIS3 MEIS3P1 MEIS3P2 MGST1
MRC2 MSN MT1X MT2A NABP1 NDRG1 NRP2 OSMR P4HA3 PALM2AKAP2 PCDH10 PDCD1LG2 PEAR1 PHETA2 PHLDB2 PKD2 PLA2R1 PLAT PLAU PLEKHM1 PLK2 PLS3 PPME1 PRR5L PTX3
PVR RBPMS RUNX1 S100A10 S100A11 SAMD14 SCG2 SERAC1 SERPINE1 SERPINE2 SESN3 SEZ6L2 SGMS2 SHB SLC7A6 SLC9B2 SLFN5 SNTB2 SPTBN2 SQSTM1 SRGN TAGLN TBC1D2 TGFBI TGIF1
TNFAIP8 TNFRSF11B TNFRSF21 TPBG TUBB2A UAP1 UBASH3B UCHL1 VASP VGLL3 WBP1L WNT7B

Gene list: PMC7198491-41598 2020 64311 MOESM5 ESM.xlsx-M5 - P0 V P2 Up-target Id
Study: PMC7198491
